microRNA set: P02772 Pyruvate metabolism
Species: Homo sapiens
Database: miEAA, miRWalk Pathways mature

microRNAs (45):
- hsa-let-7a-3p
- hsa-let-7a-5p
- hsa-let-7b-5p
- hsa-miR-10a-3p
- hsa-miR-10b-5p
- hsa-miR-122-5p
- hsa-miR-1229-3p
- hsa-miR-125a-5p
- hsa-miR-125b-5p
- hsa-miR-1260b
- hsa-miR-1301-3p
- hsa-miR-133a-3p
- hsa-miR-133b
- hsa-miR-149-5p
- hsa-miR-183-5p
- hsa-miR-18a-3p
- hsa-miR-193b-3p
- hsa-miR-221-3p
- hsa-miR-222-3p
- hsa-miR-23a-3p
- hsa-miR-28-5p
- hsa-miR-296-3p
- hsa-miR-30a-5p
- hsa-miR-30c-5p
- hsa-miR-3187-3p
- hsa-miR-320a-3p
- hsa-miR-320b
- hsa-miR-324-3p
- hsa-miR-324-5p
- hsa-miR-326
- hsa-miR-328-3p
- hsa-miR-330-3p
- hsa-miR-335-5p
- hsa-miR-34a-5p
- hsa-miR-361-5p
- hsa-miR-423-3p
- hsa-miR-423-5p
- hsa-miR-484
- hsa-miR-766-3p
- hsa-miR-769-3p
- hsa-miR-769-5p
- hsa-miR-877-3p
- hsa-miR-92a-3p
- hsa-miR-93-3p
- hsa-miR-935
